plasmacytoid
Homo sapiens, Harmonizome dataset GeneRIF Biological Term Annotations

Set type: biological term
Association: gene-biological term associations from literature-supported statements describing functions of genes
Measurement: association by literature curation

Genes (122):
- IFNL2 (interferon lambda 2)
- IL4 (interleukin 4)
- CDKN1B (cyclin dependent kinase inhibitor 1B)
- CXCL16 (C-X-C motif chemokine ligand 16)
- IL6 (interleukin 6)
- IRAK1 (interleukin 1 receptor associated kinase 1)
- TLR10 (toll like receptor 10)
- IFNLR1 (interferon lambda receptor 1)
- CD86 (CD86 molecule)
- PTGER4 (prostaglandin E receptor 4)
- BST2 (bone marrow stromal cell antigen 2)
- TLR4 (toll like receptor 4)
- CD2AP (CD2 associated protein)
- DHX36 (DEAH-box helicase 36)
- GZMB (granzyme B)
- FLT3LG (fms related receptor tyrosine kinase 3 ligand)
- CCR6 (C-C motif chemokine receptor 6)
- CXCL12 (C-X-C motif chemokine ligand 12)
- DEFB4A (defensin beta 4A)
- LRP1 (LDL receptor related protein 1)
- C5AR1 (complement C5a receptor 1)
- IL17A (interleukin 17A)
- CD40LG (CD40 ligand)
- TNFSF4 (TNF superfamily member 4)
- CCL21 (C-C motif chemokine ligand 21)
- IRF5 (interferon regulatory factor 5)
- MX1 (MX dynamin like GTPase 1)
- TCF4 (transcription factor 4)
- HRH4 (histamine receptor H4)
- IL10 (interleukin 10)
- TRB (T cell receptor beta locus)
- SYK (spleen associated tyrosine kinase)
- IFNB1 (interferon beta 1)
- TET2 (tet methylcytosine dioxygenase 2)
- CCL19 (C-C motif chemokine ligand 19)
- IFNA2 (interferon alpha 2)
- TLR9 (toll like receptor 9)
- IL21 (interleukin 21)
- TCL1A (TCL1 family AKT coactivator A)
- CD80 (CD80 molecule)
- IL13 (interleukin 13)
- CD33 (CD33 molecule)
- CD274 (CD274 molecule)
- IDO2 (indoleamine 2,3-dioxygenase 2)
- HMGB1 (high mobility group box 1)
- NCAM1 (neural cell adhesion molecule 1)
- BLNK (B cell linker)
- IL3RA (interleukin 3 receptor subunit alpha)
- CTSK (cathepsin K)
- FCGR2A (Fc gamma receptor IIa)
- TLR7 (toll like receptor 7)
- CXCL10 (C-X-C motif chemokine ligand 10)
- MTOR (mechanistic target of rapamycin kinase)
- VDR (vitamin D receptor)
- CLEC4C (C-type lectin domain family 4 member C)
- EFNB1 (ephrin B1)
- NPR1 (natriuretic peptide receptor 1)
- GATA3 (GATA binding protein 3)
- INPP5D (inositol polyphosphate-5-phosphatase D)
- SPIB (Spi-B transcription factor)
- LILRA4 (leukocyte immunoglobulin like receptor A4)
- IRF7 (interferon regulatory factor 7)
- IDO1 (indoleamine 2,3-dioxygenase 1)
- LAG3 (lymphocyte activating 3)
- TNFSF10 (TNF superfamily member 10)
- FCER1A (Fc epsilon receptor Ia)
- AHR (aryl hydrocarbon receptor)
- SELPLG (selectin P ligand)
- APOBEC3G (apolipoprotein B mRNA editing enzyme catalytic subunit 3G)
- LAMP3 (lysosome associated membrane protein 3)
- CLEC4A (C-type lectin domain family 4 member A)
- MIR29C (microRNA 29c)
- CD4 (CD4 molecule)
- IFNAR1 (interferon alpha and beta receptor subunit 1)
- NFKB2 (nuclear factor kappa B subunit 2)
- BTK (Bruton tyrosine kinase)
- IRAK4 (interleukin 1 receptor associated kinase 4)
- RORC (RAR related orphan receptor C)
- PECAM1 (platelet and endothelial cell adhesion molecule 1)
- PLCG2 (phospholipase C gamma 2)
- TLR8 (toll like receptor 8)
- FCER1G (Fc epsilon receptor Ig)
- TFAM (transcription factor A, mitochondrial)
- CDKN2A (cyclin dependent kinase inhibitor 2A)
- CCR7 (C-C motif chemokine receptor 7)
- BCL2A1 (BCL2 related protein A1)
- CXCR3 (C-X-C motif chemokine receptor 3)
- CCR10 (C-C motif chemokine receptor 10)
- MIR223 (microRNA 223)
- TCF3 (transcription factor 3)
- IL18 (interleukin 18)
- IFNL1 (interferon lambda 1)
- TSLP (thymic stromal lymphopoietin)
- CD70 (CD70 molecule)
- IL2RA (interleukin 2 receptor subunit alpha)
- AGER (advanced glycosylation end-product specific receptor)
- RIGI (RNA sensor RIG-I)
- C3AR1 (complement C3a receptor 1)
- MIR146A (microRNA 146a)
- IFNG (interferon gamma)
- CSF1 (colony stimulating factor 1)
- CXCR4 (C-X-C motif chemokine receptor 4)
- CD83 (CD83 molecule)
- CTSL (cathepsin L)
- CHN1 (chimerin 1)
- NPM1 (nucleophosmin 1)
- STAT3 (signal transducer and activator of transcription 3)
- MIR126 (microRNA 126)
- IFN1@ (interferon, type 1, cluster)
- STAT1 (signal transducer and activator of transcription 1)
- PIK3R1 (phosphoinositide-3-kinase regulatory subunit 1)
- RARRES2 (retinoic acid receptor responder 2)
- PTGER2 (prostaglandin E receptor 2)
- NFKB1 (nuclear factor kappa B subunit 1)
- CDH1 (cadherin 1)
- DHX9 (DExH-box helicase 9)
- IFNA1 (interferon alpha 1)
- MYD88 (MYD88 innate immune signal transduction adaptor)
- DEFB103A (defensin beta 103A)
- HSP90B1 (heat shock protein 90 beta family member 1)
- TLR2 (toll like receptor 2)
- TNF (tumor necrosis factor)
